tRNA aminoacylation
Candida dubliniensis CD36, Gene Ontology annotations

The chemical reactions and pathways by which the various amino acids become bonded to their corresponding tRNAs. The most common route for synthesis of aminoacyl tRNA is by the formation of an ester bond between the 3'-hydroxyl group of the most 3' adenosine of the tRNA and the alpha carboxylic acid group of an amino acid, usually catalyzed by the cognate aminoacyl-tRNA ligase. A given aminoacyl-tRNA ligase aminoacylates all species of an isoaccepting group of tRNA molecules.

Identifier: GO:0043039
Synonyms: aminoacyl-tRNA biosynthesis; aminoacyl-tRNA biosynthetic process; tRNA charging
Parent terms: is a tRNA metabolic process; is a amino acid activation
Child terms with annotated genes: tRNA aminoacylation for protein translation (31)
Aspect: biological process
Evidence codes: IEA electronic annotation

Genes annotated directly: acts upstream of or within, IEA (8):
ALA1, CD36_11480, CD36_28230, FRS2, GLN4, GUS1, MSF1, THS1

Further genes annotated to more specific terms (25):
- CD36_01400 (arginine--tRNA ligase)
- CD36_03790 (aspartate--tRNA ligase)
- CD36_12110 (cysteine--tRNA ligase)
- CD36_28550 (isoleucine--tRNA ligase)
- CD36_60340 (putative serine--tRNA ligase)
- CD36_61150 (tyrosine--tRNA ligase)
- CD36_73280 (proline--tRNA ligase)
- CD36_73300 (asparagine--tRNA ligase)
- CDC60 (leucine--tRNA ligase)
- DED81 (asparagine--tRNA ligase)
- DPS1-1 (aspartate--tRNA ligase)
- GRS1 (glycine--tRNA ligase)
- ILS1 (isoleucine--tRNA ligase)
- KRS1 (lysine--tRNA ligase)
- MES1 (methionine--tRNA ligase)
- MSK1 (lysine--tRNA ligase)
- MSM1 (methionine--tRNA ligase)
- MST1 (threonine--tRNA ligase)
- MSW1 (tryptophan--tRNA ligase)
- NAM2 (leucine--tRNA ligase)
- PRS (putative proline--tRNA ligase)
- SES1 (serine--tRNA ligase)
- TYS1 (tyrosine--tRNA ligase)
- VAS1 (valine--tRNA ligase)
- WRS1 (tryptophan--tRNA ligase)
